Organism: Sus scrofa
Source: Gene Ontology annotations
Aspect: molecular function
Evidence codes: IBA biological aspect of ancestor; IEA electronic annotation

Genes annotated directly (2):
- HSD17B7 (hydroxysteroid 17-beta dehydrogenase 7): enables, IEA; IBA
- HSD17B6 (hydroxysteroid 17-beta dehydrogenase 6): enables, IEA

GO term: 5-alpha-androstane-3-beta,17-beta-diol dehydrogenase (NADP+) activity
Catalysis of the reaction: 5-alpha-androstane-3-beta,17-beta-diol + NADP+ = 17-beta-hydroxy-5-alpha-androstan-3-one + H+ + NADPH.
Identifier: GO:0047024
Synonyms: 5alpha-androstane-3beta,17beta-diol dehydrogenase activity
Parent terms: is a 3-beta-hydroxysteroid 3-dehydrogenase (NADP+) activity
